PCWH syndrome
Homo sapiens, GenCC gene-disease validity submissions

Identifier: MONDO:0012198

Genes (1):
- SOX10 (SRY-box transcription factor 10): strong (autosomal dominant, Ambry Genetics); supportive (autosomal dominant, Orphanet) PMID:22963253 PMID:24311220; strong (autosomal dominant, PanelApp Australia) PMID:23643381 PMID:24845202; definitive (autosomal dominant, G2P) PMID:10482261 PMID:10762540
